PMC5746087 F7
Homo sapiens, Enrichr library PFOCR Pathways 2023

Study: PMC5746087
Set type: genes read from a pathway figure of a published paper
Resource: https://pfocr.wikipathways.org/

Genes (14):
- TSC1 (TSC complex subunit 1)
- CCND1 (cyclin D1)
- PTEN (phosphatase and tensin homolog)
- MTOR (mechanistic target of rapamycin kinase)
- ILK (integrin linked kinase)
- GRB2 (growth factor receptor bound protein 2)
- BAD (BCL2 associated agonist of cell death)
- RHEB (Ras homolog, mTORC1 binding)
- NANOG (Nanog homeobox)
- MDM2 (MDM2 proto-oncogene)
- CDC37 (cell division cycle 37, HSP90 cochaperone)
- TSC2 (TSC complex subunit 2)
- PDK1 (pyruvate dehydrogenase kinase 1)
- GDF15 (growth differentiation factor 15)
